MP_ABNORMAL_MALE_ACCESSORY_SEX_GLAND_MORPHOLOGY
Mus musculus, MSigDB 2026.2.Mm, Mammalian Phenotype Ontology

any structural anomaly of any gland, other than the gonad, associated with the genital tract, such as the ampulla of the ductus deferens and the bulbourethral, prostate and seminal vesicles of the male

Exact source: MP:0013330

Members (334):
Abce1, Abi2, Acp3, Adra1b, Aff4, Agpat5, Ahr, Aimp1, Ak4, Akap12, Akap9, Alad, Amelx, Angpt2, Anxa13, Ar, Arb2a, Arx, Ate1, Atl3, Atp2c2, Atp6v0d1, Atp8b1, Atxn2, Bckdha,
Bcl2l2, Bco2, Bhlha15, Bloc1s5, Bmal1, Bmp4, Bmpr1b, Bnc1, Brd9, Brdt, Brwd1, Btbd18, Btbd7, Btbd8, Cacna2d2, Cactin, Cav3, Ccdc157, Ccdc62, Cd209c, Cd27, Cd83, Cdkn1a, Cdkn1b, Cdkn1c,
Ces1c, Cga, Chst8, Clip2, Cluh, Coa6, Col9a3, Cpeb4, Crx, Csnk1g2, Cxcr2, Cyp11a1, Cyp19a1, Cyp2b9, Dach2, Dennd5b, Dlg1, Dmtf1, Dnah2, Dnaja1, Dpf2, Dpy19l1, Drgx, Dym, Dync1li1,
E2f6, Eaf2, Ebf2, Ecscr, Egr1, Elac2, Emd, Emsy, Emx2, Entr1, Ergic2, Erlin1, Esr2, Etv4, Extl3, Fam53a, Fbrsl1, Fbxw18, Fcgbp, Fem1b, Fer, Fgd3, Fgf10, Fgf20, Fgfr2,
Fhip1b, Fkbp4, Foxp3, Foxr1, Fshr, Fut1, Gal, Garin1a, Gars1, Gata4, Gdf7, Ggt1, Ghr, Gm15551, Gnptab, Gnrh1, Gnrhr, Golph3, Gp2, Gpatch4, Gpbp1, Gpr155, Gprc6a, Grtp1, Herc6,
Hmga2, Hook2, Hoxa10, Hoxa13, Hoxb13, Hoxd13, Hsd17b3, Hsd17b4, Ids, Ik, Ing2, Ino80, Irag1, Irak4, Irx6, Isx, Itgbl1, Jade2, Kbtbd11, Kcnn4, Kctd13, Kif16b, Kiss1r, Klhl6, Klk11,
Klrb1, Kmt2e, Knstrn, Krt1, Krt26, Krt27, Krt28, Krt32, Krt35, Lactb2, Lamc1, Larp1, Larp6, Lasp1, Lbr, Ldb3, Lep, Lepr, Lhb, Lhcgr, Lhfpl1, Lhfpl2, Lhx3, Lhx5, Lnpep,
Lsm8, Lzts2, Macroh2a2, Magt1, Mark2, Mboat7, Me2, Meis3, Mfsd14a, Mical2, Micu3, Mmp2, Mmp20, Mogat2, Mpl, Mrgprb2, Msmb, Msto1, Mta1, Mtmr11, Mvk, Mxi1, Myoz1, Naa10, Ncoa1,
Neurl4, Nfe2l2, Nhlh2, Nkx3-1, Nobox, Nog, Nr5a2, Nrtn, Nucb1, Nuggc, Nwd2, Obp2b, Oscp1, Pacs1, Parp1, Pax2, Pdcd4, Pdcd6ip, Pdcd7, Pdgfc, Pdgfrb, Pdxdc1, Pebp1, Pfkm, Pgbd1,
Phactr1, Phrf1, Pip, Plag1, Plau, Plppr5, Ppfibp2, Pramel1, Pramel12, Prdm8, Prl, Prl3c1, Prlr, Proser2, Prrg4, Prss48, Prss55, Psap, Psen2, Psma8, Pstpip2, Ptch1, Pten, Pth2, Pttg1,
Ranbp17, Rarg, Rbm10, Rln1, Rnd2, Rnf212, Rpe, Rpl12, Rsbn1, Safb, Scrib, Scyl1, Selenop, Serpinb3d, Serpine2, Serpinf1, Setd3, Sfrp1, Shisa6, Six6, Slc10a1, Slc25a18, Slc29a3, Slc2a5, Snd1,
Sorl1, Sox14, Spred1, Spx, Srd5a2, Ssu2, Stag1, Star, Stat5a, Stoml1, Strip2, Stx2, Sult1e1, Tas2r139, Tceanc2, Teddm1a, Tgfb2, Thbs2, Timm13, Tmem175, Tmem209, Tmem248, Tmem74, Tmem86a, Tmem8b,
Tmprss11a, Tnfrsf11b, Top2a, Trex1, Trim13, Trim9, Trp63, Tspan12, Tspan15, Tusc2, Txndc5, Tyk2, Tyr, Ubd, Ube2n, Ube3a, Ubl4b, Ubtf, Ulk3, Upk1a, Uqcrh, Usp11, Vamp4, Vgf, Vip,
Vnn3, Wdr62, Wdr77, Whrn, Wrnip1, Zfp236, Zfp469, Zfp746, Zmym2
